Transcription factor: FOXA1 (forkhead box A1)
Species: Homo sapiens
Database: ChEA3 tissue library, upper GI
Content: genes co-expressed with the factor in samples of this tissue

Co-expressed genes (300):
H2AC18, AGR2, CYSTM1, KISS1, RP11-420K10.1, RP11-290D2.5, RP11-395P16.1, HNRNPA1P47, DNAJC19P6, FOLR3, H2AC9P, AC010132.11, RP11-448N11.2, RP11-77O7.1, SPINK1, ORM2, GATA6, RP5-1068B5.1, FOXP4, LGALS2, AC037459.4, EPCAM, RPL7P15, SEMA4G, TMEM92,
RP11-1267H10.4, RGS4, C16orf89, RP1-130H16.18, EGLN3, GALNT3, RASSF7, TAF6L, IHH, RP11-292B8.2, GATA4, CDC42EP1, FBXO2, CHMP4C, HPDL, GDF15, AC011933.2, HILPDA, ANXA10, A4GNT, ZIC4, AC092569.2, TMEM38A, CARNS1, C9orf152,
ARL14, TMED6, SPDEF, STYK1, MGST1, TCP10L, VSIG2, SLC29A2, RAB4B-EGLN2, FAR1, FOXO6, ERICH5, TOX3, NR0B2, FLRT3, MTHFS, RPL7P13, C1orf53, MECOM, MANEA, DDAH1, TMC4, ELF3, AFM, GOLT1A,
GSTA1, CAAP1, BMP2, DBNDD1, GCNT1, RPS12P27, GLB1, CYP2C19, CLDN18, CCKBR, MIR1199, GPRC5C, GATA5, CHST13, RP11-433P17.1, ZNF165, RP11-814E24.3, RPL7L1P3, BMP3, SERPINA4, LNX2, LDHAP5, RP11-118B18.3, PRDM16, PPARG,
CUZD1, STARD10, CLDN6, RPS3AP43, CCDC134, GLS2, CYB5A, TRIM24, BCL2L15, RP5-878I13.1, SCP2, CYCSP4, LRATD2, GDPD2, RP1-290I10.2, PRR15L, MYRF, AP1M2, LRRC31, ANXA4, RBMXP4, GALE, ANO3, RNF128, CCSER1,
SLC39A4, RLN1, HMGN1P8, ZNF764, BNIP3, UGT2A3, CHKA, PLAC8, ELOVL4, C19orf33, SLC4A4, GARIN5A, ADH1C, CLIC1, ETNK1, RPL12P13, ZDHHC12, TEX29, SGK2, ATF3, LMBR1, GMDS, FTLP14, RPS3AP22, SPOCK2,
HTR5BP, GPR160, PHLDA2, C12orf75, EEF1B2P4, AL928654.7, DEPTOR, RP5-862P8.2, AP000281.1, CGN, CAPG, TMPRSS2, CYP2S1, FOXA2, RPL7AP60, SPINT2, HMGCS2, VSIG1, KLF5, UNC5CL, PGP, RBBP8NL, TSTD1, CDNF, CRIP1,
DIPK1C, SCO1, HNF1A, RP11-801G16.2, ZNF599, RLN2, SATL1, NSMCE4A, RPL17P43, C3orf52, TMEM141, CYP2W1, ZBTB42, ZDHHC2, RFLNA, ADAMTSL2, SQSTM1, VAMP8, TMEM125, TXNDC17, DCDC2, PRELID2, TERF1P5, SSR4, VILL,
GAPDHP68, HDHD3, PTER, RAB11A, KIF12, SMIM24, UBE2K, HOMEZ, B3GNT3, OR7E14P, ASAH1, CDC50B, CREB3L3, RP11-482L11.1, SAMD7, C10orf95, RP11-234B24.6, SLC44A3, SDCBPP2, CLEC12A, GAGE10, GLI4, C3P1, NHSL3, UTP15,
RP11-328J14.2, SLC25A10, ZNF549, ZNF77, TJP3, TMBIM6, RNF223, FZD5, RPL21P33, CTSE, KRT19, PCDHB4, RAP1GAP, RAB25, RPS26P28, RPL5P22, MFSD6L, COMT, NPC1L1, MT1F, SLC30A1, EZR, PDIA5, BRS3, BSG,
B3GNT6, ATP8B1, SLC26A1, MRPL12, PPP1R3C, DSG2, SLC39A14, TMED7, BCAS1, CTNND1, HID1, RPL7P11, LARP1, RHOH, TMEM38B, PNMA3, DEF6, SH3BGRL2, ALDH1A1, BTD, CA2, DCUN1D5, FAM107B, CLDN12, PGAP4,
RTN4RL1, GALNT12, ALG3, STBD1, AGPAT5, HAVCR1, SLC6A8, MYCBP, TMEM123, AC004967.7, FA2H, C8orf74, OCIAD2, OARD1, AAMP, CTSH, TM9SF2, CFB, PIK3C2G, RP11-459A10.1, GALNT7, PPP1R9A, AMZ1, AP000580.1, ESRRG
